Disease: hereditary spastic paraplegia 31
Species: Homo sapiens
Database: Rat Genome Database disease ontology annotations
Description: A hereditary spastic paraplegia that has material basis in mutation in the REEP1 gene on chromosome 2p11.
Identifier: DOID:0110782
Synonyms: autosomal dominant spastic paraplegia 31; autosomal dominant spastic paraplegia type 31; SPG31
Parent terms: is a autosomal dominant disease; is a hereditary spastic paraplegia
Evidence codes: EXP inferred from experiment; IAGP association of genotype and phenotype; ISS sequence or structural similarity

Genes annotated directly (1):
- REEP1 (receptor accessory protein 1): EXP from CTD; IAGP from ClinVar; IAGP from OMIM; 15 more
